Organism: Homo sapiens
Source: Harmonizome dataset HPA Tissue Protein Expression Profiles (part 1 of 2)
Set type: tissue
Association: protein-tissue associations by differential expression of protein across tissues
Measurement: protein expression by immunohistochemistry

High expression (2179):
GATD1 FCHO1 TRIM56 METTL13 KLHDC8B LCLAT1 BBIP1 OR10AD1 MUC3A RTL10 RAB9B KIAA0408 SUSD5 SNX29 ZNF736 ZC3H12D OCSTAMP SPHKAP MAP7D1 CD1E NAA38 NEBL RBM20 SPEG PPM1L
PCDHA5 PPDPFL RBM11 CNTFR TRAM2 TIMM8A SLC25A1 HSPG2 OSBPL9 CLUL1 P2RX7 TMEM86A FHL2 HERC3 TMEM232 MINDY4 P4HA3 NFKBIA MUM1 HID1 SLC4A10 TRIM55 TULP3 ELOA2 ELOA3P
TMEM222 CAPRIN2 GZMA ZNF274 XIAP GJB6 MAPK12 ARSB PID1 CPT1C JAG2 RTCB PCDHA8 TACR3 ZNF226 ACSM1 RELB DAG1 MOB3C MOB3B MOB3A ABL1 TTN NLRP9 RECQL
PDLIM5 CD300LD-AS1 SUSD6 RAE1 ZNF197 SLC25A25 KCNH7 PSMC4 SORBS3 LIPI SV2B ETFBKMT IPO13 TMX2 FXYD7 NPHP3 ADISSP FAM120C FLNC CATIP USP50 UQCRC2 ZNF805 ZNF837 ARMC2
CRHBP SKA2 LINC01558 ST7 PRRG2 SAMD11 ARHGEF37 NDUFC2-KCTD14 NDUFC2 PJA2 KIFC2 RIBC1 SBK2 HSPB2 RC3H2 MT-ND1 EOMES SLC66A2 UVSSA QNG1 PRKAA2 RAB4A NOS2 PIMREG ANXA2R
SEPTIN12 ATP2A2 JPH2 MYOM2 MGAT4C CRYBA2 CAMK2G MSRB2 PRRT3 LOC102723785 MYL7 MYL4 MYBPC3 TNNT2 ATP13A3 UBE3D CEACAM21 PFDN1 ICA1 NCAPD2 CCDC42 MCRIP2 CAPN3 CDH8 SULF2
ERGIC2 KCNIP3 NNT DESI1 KIF1C FCER1A TBC1D21 CLK4 SLMAP MGAT4A LIPG TRAPPC4 TRIM71 CPN1 XIRP1 GPR62 IQCF5 TRAPPC6B PTPN20 CAMK2D MEAF6 ERRFI1 MTX2 CHST15 COX15
SOST GAS6 COA5 POMGNT1 PDF FAM20C PARP16 CXCR1 MRPL27 HHATL ZNF711 TNIP1 EYA4 RNGTT FAM171A2 ATP2B2 ZBED10P TRMU NAA40 VPS36 KCNS3 NRBF2 TRIM3 MRPS16 HFE
FADS1 NDUFB7 NDUFB8 ANKRD20A2P TECPR1 CLNK SLCO4A1 SPSB1 KLHDC2 FARSB CASQ2 MYH6 MYL2 FBXO27 PPP1R16A TMEM107 TTI1 PVR ANKRD50 BCAP29 RAB20 TRPC7 ACOT2 ACOT1 GNA15
SDHD GABPB2 WDR26 POPDC1 SGCG SLC43A3 METTL4 SERF2 PCDHA1 TOB2 PDE7A TOMM40L LRRC70 FNDC1 FAM180A TUT4 APEX2 SRL RIN1 LOC102723848 PEX7 KCNIP1 CPPED1 ADRB1 PLAGL2
SP7 OLFML2A ATP1A3 PLEKHG7 NDUFS2 UBIAD1 ACSS2 MLYCD SDF2 MB SP140L MYOZ2 PERM1 TNNC1 MYH1 MYH7 NDST3 C2orf68 FBXW9 DMD IMMT SLCO6A1 NDUFV1 CHRNB2 AKAP6
MAGEB18 MYT1 CARS2 SPATA33 EVA1B MYL3 MYL6B PTDSS1 TTYH3 SFXN4 ZDHHC9 CPXCR1 P3H4 DNMBP MYL10 ADPRHL1 ABHD4 TSPAN14 C8orf44 CFL2 CCSER1 MYH4 VDAC3 PRXL2C C8orf74
RAP1A FN3K COLGALT2 SPIC NDUFB9 PNMA2 LDB3 DDX27 IL38 LAMC2 POMZP3 DENND2D SMG8 IL20 SIAH3 FMO2 TEK USP12 ECT2L USP46 PTPN18 NPTXR BTN2A1 DGKI ZNF182
MYOM1 CKM PABPC4 NFAM1 SORBS1 KRTAP21-3 CSRP3 CAVIN4 OXLD1 XKR4 CALML6 KLRB1 ANKRD1 SIRPB1 ACKR5 PTPRM ZBTB6 NDUFS8 COL6A6 TMEM70 YJEFN3 PRAMEF12 PGAM2 OGFRL1 PKP2
NMI FASTKD3 LINGO4 P2RX1 PPM1M KPNA2 CCKBR FNDC5 RPL34 OCEL1 CSF3R PLEKHG4 OSER1 OR8S1 ANKRD20A4P ACTC1 LIME1 PPP1R12B PLA2G2E SLC30A4 BEX5 GAS2L3 GABARAPL2 INSYN2A EDN3
SHD CFAP46 CTC1 LSR RAB18 METTL16 CALHM5 UFSP2 OPA1 MYL9 TAF4B PLK4 HRC TOR3A VPS33A NPPA ACTN2 CD36 TMEM204 SINHCAF TPM3 HHLA2 C5orf34 GBX1 HPX
DRP2 ZBTB1 TRMT2B PLN LPCAT1 TEX26 COL15A1 NLRX1 ORAI2 MBD3L2 MBD3L3 MBD3L4 MBD3L5 PDHB PGM5 UNK C22orf46P DNAJC30 OR4Q3 PLCH2 RAB37 DES NEK3 WSB2 KBTBD2
CNGA2 PMAIP1 ACTA1 FAM181B LYRM2 NES KCTD15 ETFRF1 ATP6V0D2 SUGP2 CAB39L CHMP1A WDR48 CLCF1 KCNMB1 OSGIN2 NAA35 SEMA3A CCDC127 VSIG10 SLC25A15 SLC25A2 MTX1 SOX11 TAFAZZIN
CIMAP2 OR6M1 HTR1A C5orf46 DUSP28 SHISA8 GRXCR2 IL18BP KBTBD13 RANBP9 CARD16 KIDINS220 BMPER EIF1AD CCDC80 SETX MYH3 TMCC1 ATP13A4 CACNA2D4 AMELX AMELY NUDT4 ZNF175 ARV1
QTGAL KHDC1 RUMY3 RUMY2 RUMY1 GPCPD1 PKIB DNAAF4 TDRD1 RAB11FIP2 DMPK ZNF320 LOXHD1 ARHGEF18 ADIPOQ SYNPO2L TMED6 CSNK1G3 PCYOX1 KNCN FLJ22184 GFRAL IDE WDR38 GGA3
RASGRP2 ESYT3 SGCB SP110 TSPAN12 MITF PPIAL4D PPIAL4G RBM28 CENPH CCDC27 STARD4 HTR5A-AS1 HAUS5 ASB7 GPR4 ZNF565 ARSI SYNM LY6E ZNF408 ADCY3 MYL12B RPP21 TRIM39-RPP21
LYPD6 ZNF264 SPAG4 TBX5 ZC3H12A ZFYVE21 CDK5RAP2 ANAPC10 ZNF654 B3GNT4 NID2 HES2 SLC33A2 SPRY3 COX7B ZP3 PLBD1 CCNP UBASH3A GOT2 CACNA2D3 ACSL1 NACC2 PAM EPHA10
SIGLEC14 ADO CXCR2 TRIM64C TRIM64B GPM6A ARL6IP1 SNIP1 NFXL1 HCFC1R1 CDH13 RNF169 BCAR3 ART5 EMC10 ZNF547 ZC3HAV1L CHRM5 SLFN12 CLEC2B TIRAP C4orf50 LMBR1 MTHFD2L RFX4
C2orf15 PABPC1L2B PABPC1L2A NLRC4 LMOD2 TMOD1 BMP1 P2RX6 SPMIP7 CYP2W1 TEX2 HOXC13 NPAS4 POPDC2 MICAL3 DCAF10 TRA2A NF1 EMP3 SLC2A10 AGPAT4 LAMB1 EIF4E1B LOC101927562 FABP3
ZNF648 C4orf46 EXOSC5 TMEM164 MID2 TNFRSF17 PDLIM7 LAMA2 MYL11 ARMC6 APOOL NCAPG MAGED4B ZP2 ACAD11 DTX3 LANCL3 ROS1 MYL6 MYL1 SLC16A10 LBX2 ACVR1 TMEM102 LRRC15
ZNF358 ULBP1 ADNP2 ABLIM3 SAMTOR STAB1 WFIKKN1 ACAA1 ZNF391 NALF2 SLC67A2 TOMM20L RNF151 NKX2-3 BAALC RGMA CPNE2 PLEKHG5 FAR1 FAM168B RPL3L ZNF343 ZNF524 ITGB4 PCDHB15
PCSK1 LYZL1 LYZL2 NHLH2 CAV3 DRC10 SHISA5 IL5RA DSP RBX1 DYRK4 SLC2A8 MROH9 ETFDH ZNF835 RERGL BPIFC SFXN5 DZIP1 GCNT1 ARHGEF26 CMC1 PAPOLB GTF3C2 SORT1
ARHGAP11B WNT11 KCNK16 SMYD1 MINPP1 CHSY1 ADGRA3 PGBD3 ERCC6-PGBD3 ELK3 CCDC198 OIP5 SCLT1 CNOT1 SPRY2 ATP5F1D SLC25A11 ABHD16A DYNC2I2 HIPK4 F2RL1 SYNGAP1 TRIT1 ZYG11B CHRM4
HYAL4 ZNF215 SLC22A15 CLASP1 DUSP29 SLC2A4 NCAPH SFRP1 CPNE8 SOBP LOC100996342 NEGR1 EPDR1 SLC15A5 GABARAPL1 KIAA1549L HACD2 C11ORF48 GASK1B EPHX3 B3GALNT2 OCA2 ZNF566 TAS2R60 ATP8A1
CCDC154 F12 LRATD1 CREB3L3 AFMID TCEANC ZSCAN25 ZNF541 PLPP2 IRF2 ETFA STX19 APRG1 SHISA9 HSPB6 MRGPRF VEGFD TMEM11 EPHB4 DNAAF19 CARMIL3 NKAIN4 GRAPL MTIF2 NOP2
OXCT2 FABP7 CYP4V2 DRGX SRBD1 SHISAL2A HSF5 PLAAT1 ADRA1D KLHL1 MRPS18C MYORG DPM3 RGL4 HPN CFAP144 CAP2 RAB15 ZNF14 C1QTNF8 HBEGF C11orf87 RHAG PIANP PGAP2
KIFBP PLEKHG6 C11orf21 TMEM179B FAM81B RNF187 BTBD7 TPM1 TRAPPC9 RHNO1 OSGEPL1 SLC31A2 TCF15 CNDP1 TSGA13 GJA1 GPR155 NISCH CD248 PMPCB LRRC27 FOXO4 LRRC31 ZCRB1 USP6
LEFTY1 ZNF213 CEP63 NDUFS3 YRDC BCL2L13 LDAH PYGB SESN3 MYO9B SHOC1 SLC44A5 COX4I1 MYT1L SRSF4 GBE1 NDUFC1 GFI1 PRTG ZFP92 CHCHD1 EGLN3 AAMDC SNX24 RAD51AP2
SLC67A1-AS KIF20B CCDC66 CRYAB OR2AK2 SYN3 CCRL2 HECTD1 ACSS1 SYNPO2 TBC1D16 EMC6 YEATS2 KLF16 MSS51 TACR2 LOC388210 ZNF404 RBBP9 KIF19 FAM124A ATL2 CNEP1R1 HYDIN SLC27A6
PLCL1 ARHGAP42 PRSS36 TMEM235 DPY19L4 ME3 AKR1C4 CKMT2 ATP5MGL ATP5MG LEFTY2 IQCC PRLH C1orf74 CPNE5 C6orf163 RWDD3 GPR82 DBF4 MGAT2 TMPRSS4 PRR23A PRR23B PRR23C KPNA5
NPR2 NET1 GARNL3 SLC6A11 SLC25A41 OAS3 GPSM1 LINC02875 MTMR4 SLC34A1 RNF2 PDHA2 DOCK7 JMJD4 SLC9A5 KNSTRN SORL1 GINM1 PRUNE1 ACADVL WDR62 SSX7 SSX5 SSX3 SSX1
ADCY7 CNTN3 PINX1 HMBOX1 CD151 SLC38A11 HDC PRM1 DENND5A SECISBP2 KLHL25 CDH2 ARL4C NCAM1 SLC18A3 NDUFB3 ZNF791 IPO8 AKIRIN1 EEF1A2 ZNF174 LAMB2 GPR149 DPF1 GPR108
STRADB OR4K15 HADHB PHOSPHO1 PDILT FOXS1 SNAPC4 ARGFX SLX1B ADAMTS5 MIER3 PBK DUOXA1 SLC25A37 ZNF557 ZNF280C LYRM4 DSC2 PUS3 FASTKD4 TMEM119 SECTM1 VCAN MYF5 ZNF287
SSR2 IL17A RFESD IL6ST MIR1-1HG SNX7 C11orf58 KLF15 GAS7 CCDC24 ANAPC13 TEFM ECI2 C2CD4C DEFB119 AUTS2 SNU13 DCDC1 GPRIN3 LOC401040 CHRNA10 VGF KCNQ4 PRPF40A MEF2A
KDM5A MYO18A SLCO2B1 SLC16A6 TAC3 ADRA2C CAV2 SPESP1 PLEKHA7 EFNA5 IGSF8 PSMA3 ADGRA2 ANGPTL1 LYPD6B FILIP1 ANKFN1 KCNB1 TMEM106B CCDC30 FAM43B MAPK8IP1 C10orf126 LRRC3 PDZD11
CD19 COMMD5 KNL1 SAP18 NAV3 EMILIN2 DLX3 TMEM82 NAB1 PITPNM1 TTC13 PTGES2-DT CHRNA7 TAF6 BEND7 DDB1 IKZF4 MRPL15 CNPPD1 PIK3R4 AS3MT ARHGEF38 CCDC82 AP4E1 SMDT1
PAQR6 RGS5 CLGN CEP20 DEFB113 SUN3 SMIM7 MPV17L DSN1 CLDN12 SLC13A4 RNF4 TMEM248 ZNF554 LOXL4 CTSW KRT71 CCND2 BSG ZNF417 SPAG5 TTC7A CHRD PRTFDC1 UEVLD
SPATA6L TMEM106C TNFRSF10A TMX3 XRRA1 NDUFAF5 LOC102724536 TBKBP1 ITIH3 DEFB133 OR2B11 KLHL7 FHDC1 FBXW5 FOXJ2 CDC42SE1 ZNF581 LRRTM2 KRT25 RNFT1 FOXA3 MYO18B RPL7A DEFB134 LINC02903
SERINC1 EPHA6 SRRM4 HPS5 NT5DC2 ADAMTS7 CMC4 MAPK8IP3 ETNK2 PAQR9 MYH15 GPR176 LRTM2 KHK PTPMT1 KANK3 SPINK9 SLC24A2 PTPRJ ROPN1 ZNF584 COQ3 CCDC172 PUM2 GALNT13
DSCR4 PGS1 VSTM5 PRKAR1A TMEM120B OTUD3 STRA6 MAGI2 B3GALT4 FAM184A NOTUM KCNK15 ATG13 DPY19L3 TMEM47 ASAH1 LDHAL6B IGFALS LINC01098 AAR2 LYSMD2 NHSL2 COL4A1 C11orf52 ZBTB32
GNB5 TMEM140 TRIM77 KCNN2 C10orf71 PRRT2 ARHGAP32 VEZT DNAH14 KBTBD7 GABRR2 HRG CMKLR1 PPP6R2 HHLA1 LAMB3 GPR158 RRP9 SLC22A16 ELOVL2 BACH2 ROPN1B KCNK17 NAA11 FPR1
COL4A2 ABHD17B HNF4A GNPAT STT3B BAG2 DBNDD2 RSPH10B RMDN1 SLC14A1 SLC7A6OS LHB RCHY1 MLXIP MECR ABHD1 UFD1 SYNE2 CTU1 ZNF697 ZC3H12C EIF4E2 KMT2B ZNF184 LIMCH1
WDR88 AKAIN1 PHKA1 VSTM1 PSAPL1 CRACR2B ZNF749 AKAP14 LRRC69 LRRC17 MINDY3 BTBD16 TREM2 OGN ISOC1 P2RY4 C22orf23 RAB28 GSG1 GLS ZNF577 PRRX2 PXYLP1 GIMAP1 HSPA1B
SP6 PDE3A ZCCHC18 ITPK1 TENT5C SHISA3 DNAAF6 NDUFA7 RSPRY1 CDK2AP2 DECR1 MRAP PNPLA1 LSM10 XIRP2 BRD3 NDUFA1 DMRTC1 ZEB1 RAPSN IL10RB TMPRSS15 KIF5A ORM2 OOSP2
NLRP10 NRDC C10orf90 TCEAL2 C1orf141 KCNJ16 INSYN1 FAAP100 IRAK2 EHD4 DLGAP1 HIGD2A CERCAM RABL6 ADAT3 PWWP2A STBD1 RHEBL1 MITD1 NANOS2 ABI3 TGFA TMEM168 CHD6 GDPGP1
SUDS3 TSLIG3B MASTL HLA-DMB NUFIP2 TMEM130 FKBP9 ST3GAL5 ATP6V1C2 TUBA1A LIPN TTC39A SELENOH PDRG1 CCDC70 LRRC41 GPAT2 ZBTB37 MARCHF4 TRAK1 BTG1 NBAS RCOR2 RAB11A SAMD3
ERICH2 KCNK6 NPEPPS AP3S2 SLC7A6 ATP8B1 CAMK2A WDR83 SPICE1 RNF133 KCND1 PXDC1 CNTN2 OLFML2B MDGA1 PDE8B KCNJ1 LINGO3 CHCHD7 LRP12 LGI2 NEU1 LRIF1 RNF144A IFNGR1
AMD1 SLC29A2 CREBZF PRSS33 PALMD GFRA1 FMC1-LUC7L2 DDX51 LOC100129603 CFAP206 ZNF550 TCAP SH3BGR TNNI1 MYH2 TSPEAR ACSM3 PODNL1 GPX8 ZCCHC14 SLC17A5 PTCH2 TMEM43 SRD5A3 FUOM
SYNE1 PGCKA1 LSMEM1 FCGR2B CFAP65 BBS1 MASP1 ZBTB22 BAMBI GHDC FEM1C SH3TC2 LMO2 IBA57-DT MOCOS AJUBA PKHD1 RWDD2B COX4I2 LOC100509620 IFI44 MXD4 ZNF507 POFUT4 ZNF653
FAM241B TMEM187 ZNF420 DUSP22 ZNF532 CMPK1 LCA5 FOXP4 APBB1 MGAT1 TMEM126A MGAT3 SLC52A1 RGL2 KRTAP25-1 ZNF266 PRDM14 ECH1 TCTN2 ATOSA CNIH2 GAN GOLIM4 KRTAP8-1 ANGEL2
GAB3 SNX19 BANK1 ANKRD2 RRP36 SPC24 ZNF746 ITGBL1 MAT2B DPM1 FN3KRP NKD2 MUS81 NFKBIL1 FAM229A MYO1H PHRF1 XAGE1B MTRES1 KIAA0232 ARHGAP29 NOA1 SLC25A3 GULP1 UQCRH
DCHS1 TM9SF2 HRNR CYGB XAGE5 HGSNAT SLC4A8 CAMK2B PSMG3 FETUB TMEM64 LOC101926966 YOD1 NCEH1 FXYD6 SDHA DGKQ IL4R KCNJ13 CATSPERG ATP4A VASN VAV1 APLNR MRPL10
A1CF LRRTM1 TMEM52 ANKLE1 FSTL1 PLEKHA4 CLRN2 SCIMP IGSF11 SPZ1 TSEN2 SLC25A12 BTBD8 NDUFA8 MTMR14 POLH CLEC7A DOK7 C1orf105 SMPD4 GUCA1C SRM NACAD DPF2 AP4S1
LOC151174 SDHB ALKBH4 PDZRN4 LOC101928448 SERAC1 ASNS MYLK4 CD226 CHRM3 ZNF445 DGKE DBX1 TYW3 EMP2 DNAJC24 ACOXL RPS2 CTDP1 MCAT CIB2 PSMD7 THAP9 RIPK2 RASA3
NDUFV2 TNFSF4 ST6GALNAC3 BCS1L C6orf120 PPAT NFRKB ESPNL UBOX5 TMEM202 CNTNAP3 ZNF579 KLHDC3 SLC36A3 FHIP1B ARHGAP28 PUSL1 TMEM196 KRTAP23-1 ZFYVE28 TNPO2 FREM2 NTRK3 SPATA2L RBPJL
GPR88 PHF12 DAAM1 ATRIP KDM1A LDHAL6A VAC14 HOXB7 MORN1 RNF14 SKOR2 ECSIT L3MBTL2 BLTP3A KCNK18 ARHGEF11 SLC31A1 ETF1 XYLT2 NOMO2 BCAS4 ANKRD22 MFAP4 DHFR2 ODF1
YPEL4 ELP5 MIA2 LRATD2 PSMG1 VWA2 TRNAU1AP LGSN TMEM215 LOC102723788 GFI1B UST GMNC SLC10A7 ZNF596 LOC101929618 DCN SMAGP PTPRT PSMD11 TRIM11 PXMP4 SORCS1 ANKRD34B AHSA2P
GATD3 MYL12A USP54 NIM1K MSANTD2 TYW1 SEPTIN10 RTTN DNAJC13 C2orf76 MEGF8 TXLNB PPP2R2B ICA1L YPEL1 YPEL3 YPEL2 FAM153A FAM153B FBXO44 PADI3 RRAGC ASIC3 SEMA5B HLX
SPIN4 NHLRC3 EPHA1 LRGUK SLC10A6 NAT1 STRAP TMEM123 ADTRP B3GLCT KCNA5 PLXNB2 FAM221A SPATA20 LDHD HOXC5 C16orf54 LEPR NKPD1 TRMT10A RASSF8 MPP3 OR5T1 TMEM176B NIBAN1
ZFP14 NDUFA2 OSTM1 STIM2 PSRC1 IGF1R ABHD14A SLC19A4P ARHGEF28 DRC7 CALN1 ZNF649 MARK1 TRPV2 KLHL18 DDIT4L LINC02692 DRG2 HEPN1 TOR1A TAF1 CBX6 RNF111 PTPN14 EDEM1
RAX2 ME1 ZFYVE19 SNX10 PHLDB1 ZNF345 TMEM125 SLC9B2 COX11 SLK ZNF282 LINC01555 KIF17 SIGLEC7 BPIFB6 UBAC2 ALK TNIP3 BARD1 PTPRK MANBAL ZFP82 TRIM51 AANAT RCCD1
GREB1 CFC1 EFNB2 RNF20 THNSL2 TPRN NT5M SPAG16 ARHGEF17 MT-ND3 BMP3 BLTP1 LGI4 ZPR1 SERP2 SERP1 DHX36 EREG ARMCX2 OVCH1 LOC102723386 ADAMTS4 SLC25A33 SSX2IP DACT1
HAO2 GLT8D2 PLEKHD1 TBX19 FN1 SLC39A3 APOBEC2 FNTA REXO2 PRMT2IP RSL24D1 C14orf119 CDH6 TSSK3 OR10Q1 SIRT4 ITM2A NT5C1A NT5DC4 POU6F2 ACSBG1 AASDH TSPYL5 HPGD TSR2
PDZK1 HGS RAB26 NRDE2 ATP1B2 ARHGAP22 SLFN11 FAP SPATA17 SLC9A9 TSEN54 ZNF667 FRAT2 TTC24 ADAMTS19 NDUFV3 SLC35G2 OXCT1 SLC35D3 HOMER1 NT5C1B NT5C1B-RDH14 PDPR SLC26A4 FUNDC2
PAPOLG ZNF688 DCHS2 CACNA2D2 CEP78 SNRNP25 FZD10 NCOA5 XPO1 FADS6 FAM43A ZMPSTE24 KLRC3 VPS13C IQSEC2 TUT7 CCDC87 SACK1F CACNG7 MICAL2 THRSP NRROS CLPSL2 PYDC2 FANK1
CDH15 ATP5PO GRIN2C KIAA0753 ZNF513 CRADD SYT4 TBCA SLC26A9 MYO1D POC1B AQP11 HEBP1 CAV1 KRR1 ST6GALNAC6 BIK CTSZ ADAMTS10 LZTS1 AEBP2 AQP6 MAOB SULT1C2 ZHX3
STX2 TSKU MEST KIF21B GRB7 THBS1 ITPR1 TTC32 NBPF3 NAA15 ADI1 TGFBRAP1 QSOX1 GLTPD2 MTRF1 PPP1R9A LEPROTL1 CARD14 SMIM21 CPLX4 TPCN1 SMPD2 RPS13 HDAC6 HIGD1A
BBS9 UBA3 FUT6 FUT5 FUT3 NDUFA13 POU5F1 HYKK PSKH2 TIGD3 SCN4A TNK1 PLP1 FAM180B CNNM3 MBOAT7 TRPV4 YAE1 CTTNBP2NL MRPS7 PNISR ZNF101 GPR137C KRT38 P4HTM
SH2D5 SLC41A1 B3GNT9 CLDN9 CLDN6 NDUFA5 ZNF394 GNAI3 MSRB1 PCNT MRAS SPTB FAM89B TMX4 DNA2 MYO1A GPX3 PCSK5 BTN2A2 PTGR1 KATNB1 HCRT LHX6 RNF175 ADIPOR2
AASS LGMN ACADS PLOD2 RPP25L ALDH1B1 NBPF20 PARVA COPA ZNF33B ZNF33A SURF6 DPY19L1 MRPS17 ALOX12 ICMT TGM2 DNAAF9 PI4KA MEGF10 C4orf36 UBASH3B SLN MYO3B DIPK2A
ADAM32 PDCD1LG2 CFAP90 DLGAP3 ZNF530 UQCRQ CDRT15 SOX10 C1QTNF9 C1QTNF9B ERG28 EMSY TANC2 RICTOR SPATA21 FOXRED2 ADRA1A STK38L DTNA LOC101928239 ERMAP DYSF DPYSL5 NUP107 TAGAP
ZNF717 SEC61G ANAPC16 LRRD1 OTOF SDK2 OPN4 SLC11A2 EMC9 TMEM39B ATP6V1H CD101 ANKRD13B MXRA7 KLHL36 CLEC18A CLEC18C KCNF1 MICALL2 NAP1L2 AK7 TBC1D12 UBTD1 FDPS SUSD3
FBXO24 COX5A EMX1 TMEM176A IKZF5 EGR4 RSPH9 OBSCN RNF222 CERK USP21 NDUFS4 CES5A MEF2C CD163L1 UCP2 SEZ6L2 GCNT2 ZC2HC1C TRIM67 MYG1 KRTAP20-3 KIF14 FOXN4 ZNF37A
CHCHD10 CCDC160 POLA1 SMARCD3 AKAP8L NFIB C10orf120 TMTC2 TM9SF4 CHKA FAM178B TM4SF5 CRYBG3 PDZRN3 PRR7 ZDHHC15 CFD FBXO16 KLHL13 KLHL9 AURKC BUB1B MORN4 KMT5B OAZ2
FHAD1 TIMD4 HFM1 AP1G2 GADD45G RLF DCAF11 DDX46 PRR25 TBC1D28 TMEM138 VDAC2 ZNF428 ARRDC4 LGALS9 FBXO33 CD59 KPNA7 MEI1 POLR2A EFNA3 FRMD3 TPP1 ATXN7L1 C1orf185
MAP3K13 FCHSD1 ACAT1 FAM78B ZNF862 TRIM68 GTPBP4 ZNF823 ADGRG6 CRH SLC2A7 HSPB1 ANO10 INPP4B ENAM RETNLB HIGD1B MTMR11 TEX261 FZR1 HK2 NEUROD1 S100A1 PTCD2 HCN3
C20orf96 GRIK2 IP6K3 PPP1R12C NAV1 BANF1 C2CD4B CSRNP2 RGPD1 PDCD7 FIS1 GGACT GJD3 SLC25A20 CRYM SPATA31H1 CYP2R1 GABBR1 MTCH2 DOCK11 SARDH C21orf140 UBE2J2 INTS5 UNC93A
CCDC134 FSTL5 TOGARAM1 FNDC3B RANBP2 TSPAN33 SLC25A17 TTLL3 PPP1R3C ITGA11 FRRS1 ATP5PD ABCC5 AK8 FHL1 NRCAM PRIMA1 MAP3K3 SRP19 TMEM31 FCHSD2 CNOT9 DMAC1 NADK SEC14L2
TRIM52 C1orf94 ABCD3 LCN8 CCSER2 GDNF KLHDC8A PEX2 RHOBTB2 USF3 TRPM2 SLCO2A1 DLX6 POU4F3 CDC20B CIBAR1 PMF1 GAL3ST4 UBXN11 TTPAL VSIG8 NINL MSANTD4 PLEKHM2 DNAAF1
LOH12CR2 HDIP1 ALG9 LRRC28 NELL2 PPM1K DGCR8 NCAPG2 AP2M1 PSMD2 ANKUB1 PPP1R12A PLEKHM1 CLUH CTSF CHST8 DPP3 SCAMP3 BAG1 SLC10A4 COPS9 GM2A FOXD3 ULK4 KCNH5
BRWD1 LRRC14B CENPB KCNRG ZRANB3 EPS8L3 HIBADH ZNF567 HLA-DOA ETV3 TMEM255A PNRC2 ZNF354A ERI3 NIPA1 ERN2 DSG4 OGFOD3 UBQLN1 LINC00254 ITGB1 COL28A1 HSF1 MTFR2 ATP5F1C
NKAIN1 CST9 SHISA4 DST EFCAB3 PLA2G5 ENPP4 CPVL STARD10 SLC1A7 TMEM171 ACAP3 DYM GPM6B LRP5L UBD TMEM229B MSMO1 ECRG4 SIRT3 STRADA PARP11 XKRX OR7A5 ABITRAM
NIN CHML FCRL3 PLPPR5

Low expression (2041):
IL33R, RABGGTA, MICALL1, E2F1, ADRM1, RBM42, ADGRG3, SPATA45, PABPN1, BCL2L2-PABPN1, MSH6, YWHAB, IRF2BP1, HDDC3, ZNF638, TLN1, GART, RET, IGBP1, GRB2, LRRC7, KIAA0513, SAE1, LNPK, NRBP1,
MS4A6A, RELL1, CERT1, EP400, IRS1, NEURL1B, POLR2B, CDC27, CT83, TPPP2, PDS5A, MDC1, RPS19BP1, SRRM1, TXLNA, OR6B1, EIF3K, SAR1B, ADCY4, HNRNPLL, KDM7A, GPANK1, CPSF7, KCNE5, DNAJC1

Set: heart muscle
The principal muscle tissue of the vertebrate heart made up of striated fibers that appear to be separated from each other under the electron microscope but that function in long-term rhythmic contraction as if in protoplasmic continuity. (BRENDA Tissue and Enzyme Source Ontology, BTO_0000199)
